# thioredoxin-disulfide reductase (NADPH) activity

Organism: Escherichia coli K-12
Source: Gene Ontology annotations
Aspect: molecular function
Evidence codes: IBA biological aspect of ancestor; IDA direct assay; IEA electronic annotation

Catalysis of the reaction: thioredoxin-dithiol + NADP+ = thioredoxin-disulfide + H+ + NADPH.

Genes annotated directly (2):
- ahpF (alkyl hydroperoxide reductase, AhpF component): enables, IBA
- trxB (thioredoxin reductase): enables, IDA PMID:14245401; IDA PMID:2644268; IEA; IBA

Complexes and other annotated entities (1):
- Thioredoxin reductase complex: enables, IDA PMID:14245401

Identifier: GO:0004791
Synonyms: NADPH:oxidized thioredoxin oxidoreductase activity; thioredoxin reductase (NADPH) activity; thioredoxin-disulfide reductase (NADP) activity
Parent terms: is a antioxidant activity; is a protein-disulfide reductase [NAD(P)H] activity
